GO term: histidine ammonia-lyase activity
Species: Canis lupus familiaris
Database: Gene Ontology annotations
Description: Catalysis of the reaction: L-histidine = trans-urocanate + NH4+.
Identifier: GO:0004397
Parent terms: is a ammonia-lyase activity
Aspect: molecular function
Evidence codes: IBA biological aspect of ancestor; IEA electronic annotation

Genes annotated directly (1):
- HAL (histidine ammonia-lyase): enables, IEA; IBA
